Organism: Macaca mulatta
Source: Gene Ontology annotations
Aspect: cellular component
Evidence codes: IBA biological aspect of ancestor; IEA electronic annotation; ISS sequence or structural similarity

Genes annotated directly (7):
- MMP9: located in, IEA | is active in, IEA
- TGFB3 (transforming growth factor beta 3): located in, IEA; ISS
- COL2A1 (collagen type II alpha 1 chain): is active in, IBA; IEA | located in, IEA
- APOE (apolipoprotein E): located in, IEA; ISS
- TGFB2 (transforming growth factor beta 2): located in, IEA; ISS
- EPYC (epiphycan): is active in, IBA; IEA | located in, IEA
- MMP2: located in, IEA | is active in, IEA

Genes annotated directly: located in, IEA (156):
A0A5F7ZNC6, ACAN, AGRN, ALPL, AMBN, AMBP, AMTN, ASPN, BCAN, BGN, C4H6orf15, CALR, CCDC80, CD93, CHAD, CHADL, CHL1, CILP, CILP2, CLIC3, CNMD, COL12A1, COL14A1, COL15A1, COL16A1,
COL22A1, COL24A1, COL6A3, COL9A2, CPA6, CPZ, CRISPLD2, CRTAP, DCN, ECM1, EGFL6, EGFLAM, ELN, F3, F7EYA0, FBLN1, FGF1, FMOD, FN1, FRRS1, GFOD2, GLG1, GPC3, GPC5, HAPLN1,
HAPLN2, HAPLN3, HAPLN4, HMCN2, HSD17B12, IGFBP1, IGFBP2, IGFBP3, IGFBP4, IGFBP5, IHH, ITIH1, KAZALD1, KERA, LAMB1, LGALS3BP, LOC701715, LOC718495, LPL, LUM, MAMDC2, MFAP2, MFAP5, MMP1, MMP10,
MMP11, MMP12, MMP13, MMP14, MMP15, MMP16, MMP17, MMP19, MMP20, MMP21, MMP23, MMP24, MMP25, MMP26, MMP27, MMP28, MMP3, MMP7, MMP8, MYOC, NDNF, NID1, NID2, NPNT, NTN3,
NTN4, OLFML2A, OLFML2B, OMD, PODN, PRELP, PRSS36, PTX3, PXDN, REELD1, RELL2, SERAC1, SERPINE1, SERPINE2, SFRP1, SFTPA1, SFTPD, SHH, SMOC2, SNED1, SOST, TECTB, TFF3, TFIP11, TGFB1,
TGFBR3, TGM2, TNC, TNFRSF11B, TSPAN9, VCAN, VIT, WNT1, WNT10A, WNT10B, WNT11, WNT16, WNT2, WNT2B, WNT3, WNT3A, WNT4, WNT5A, WNT5B, WNT6, WNT7A, WNT7B, WNT8A, WNT8B, WNT9A,
WNT9B, ZG16, ZP1, ZP2, ZP3, ZPLD1

Genes annotated directly: is active in, IBA | located in, IEA (76):
- GPC6 (glypican 6)
- ADAMTS4 (ADAM metallopeptidase with thrombospondin type 1 motif 4)
- SSC5D (scavenger receptor cysteine rich family member with 5 domains)
- COL6A1 (collagen type VI alpha 1 chain)
- VWF (von Willebrand factor)
- COCH (cochlin)
- LOX (lysyl oxidase)
- OTOGL (otogelin like)
- ADAMTS8 (ADAM metallopeptidase with thrombospondin type 1 motif 8)
- OGN (osteoglycin)
- THSD4 (thrombospondin type 1 domain containing 4)
- TNN (tenascin N)
- ECM2
- COL4A6 (collagen type IV alpha 6 chain)
- CCN2 (cellular communication network factor 2)
- ADAMTSL2 (ADAMTS like 2)
- OC90 (otoconin 90)
- AMELY (amelogenin Y-linked)
- COL6A5 (collagen type VI alpha 5 chain)
- MATN3 (matrilin 3)
- OTOG (otogelin)
- DMP1
- COL4A1 (collagen type IV alpha 1 chain)
- COL1A1 (collagen type I alpha 1 chain)
- LTBP3 (latent transforming growth factor beta binding protein 3)
- FBLN5 (fibulin 5)
- ADAMTS9 (ADAM metallopeptidase with thrombospondin type 1 motif 9)
- MATN4 (matrilin 4)
- COL27A1 (collagen type XXVII alpha 1 chain)
- ADAMTS19 (ADAM metallopeptidase with thrombospondin type 1 motif 19)
- GPC1 (glypican 1)
- ADAMTS20 (ADAM metallopeptidase with thrombospondin type 1 motif 20)
- ADAMTSL1 (ADAMTS like 1)
- COL11A1 (collagen type XI alpha 1 chain)
- ADAMTS2 (ADAM metallopeptidase with thrombospondin type 1 motif 2)
- GPC2 (glypican 2)
- MMRN1 (multimerin 1)
- COL6A6 (collagen type VI alpha 6 chain)
- COL1A2 (collagen type I alpha 2 chain)
- COL21A1 (collagen type XXI alpha 1 chain)
- PHOSPHO1 (phosphoethanolamine/phosphocholine phosphatase 1)
- SNRPA1 (small nuclear ribonucleoprotein polypeptide A')
- TNR (tenascin R)
- CCN5 (cellular communication network factor 5)
- ADAMTS15 (ADAM metallopeptidase with thrombospondin type 1 motif 15)
- COL26A1 (collagen type XXVI alpha 1 chain)
- RARRES2 (retinoic acid receptor responder 2)
- FBN2 (fibrillin 2)
- ADAMTSL3 (ADAMTS like 3)
- HPSE2 (heparanase 2 (inactive))
- ADAMTSL4 (ADAMTS like 4)
- FBN3 (fibrillin 3)
- THBS2 (thrombospondin 2)
- ADAMTS6 (ADAM metallopeptidase with thrombospondin type 1 motif 6)
- TBCEL (tubulin folding cofactor E like)
- COL5A1 (collagen type V alpha 1 chain)
- CCBE1 (collagen and calcium binding EGF domains 1)
- MATN1 (matrilin 1)
- ADAMTS5 (ADAM metallopeptidase with thrombospondin type 1 motif 5)
- VTN (vitronectin)
- TMEM87B (transmembrane protein 87B)
- THBS1 (thrombospondin 1)
- COMP
- EMILIN2 (elastin microfibril interfacer 2)
- FBN1 (fibrillin 1)
- HMCN1 (hemicentin 1)
- TGM4 (transglutaminase 4)
- COL19A1 (collagen type XIX alpha 1 chain)
- NYX (nyctalopin)
- ADAMTS10 (ADAM metallopeptidase with thrombospondin type 1 motif 10)
- OPTC (opticin)
- COL5A2 (collagen type V alpha 2 chain)
- ADAMTS17 (ADAM metallopeptidase with thrombospondin type 1 motif 17)
- MATN2 (matrilin 2)
- ADAMTS12 (ADAM metallopeptidase with thrombospondin type 1 motif 12)
- UCMA

Genes annotated directly: located in, IEA | is active in, IBA (43):
COL3A1, SPOCK2, EMILIN1, SPARC, POSTN, ADAMTS18, TGFBI, LTBP1, LOC693357, ADAMTS16, COL4A3, MFAP4, LTBP2, ADAMTS3, EMID1, COL6A2, ADAMTSL5, SPOCK3, TIMP1, SPOCK1, FBLN2, MGP, COL4A4, THBS4, ADAMTS7,
LTBP4, TIMP3, SPON2, GPC4, ADAMTS14, EFEMP1, COL9A1, MMRN2, SPARCL1, COL18A1, ADAMTS1, AMELX, COL4A2, SPON1, RELN, COL4A5, PLOD3, TNXB

Genes annotated directly: is active in, IBA (61):
COL28A1, ANGPT4, COL10A1, ANGPTL1, F2, EMILIN3, ANGPTL2, ANGPTL6, MEPE, LGALS3, LOXL2, PLOD2, FREM2, COL11A2, THBS3, A0A1D5QE93, LOC712405, CCN6, PRG4, HPSE, FREM1, LOXL1, TIMP2, FGL1, LOXL4,
FREM3, COLEC12, FRAS1, ANGPTL7, RUFY3, LOXL3, FCN3, COL5A3, CCN1, ADAMTS13, FIBCD1, ANGPT1, ANGPT2, BMPER, COL8A1, FGL2, CCN3, TIMP4, SCARA3, HTRA1, FGG, ANGPTL3, COL8A2, CFL1, F6PXT8,
MUC5B, CCN4, F7GIC0, ANGPTL5, ANGPTL4, A0A5F7ZST8, GFOD1, FCN2, PLOD1, AHSG, FGB

Further genes annotated to more specific terms (81):
- A0A1D5QH92
- A0A5F7ZAL9
- ACHE (acetylcholinesterase)
- AEBP1 (AE binding protein 1)
- ANG (angiogenin)
- ANOS1 (anosmin 1)
- ANXA2 (annexin A2)
- CD151 (CD151 molecule)
- COL13A1 (collagen type XIII alpha 1 chain)
- COL17A1 (collagen type XVII alpha 1 chain)
- COL20A1 (collagen type XX alpha 1 chain)
- COL9A3 (collagen type IX alpha 3 chain)
- CRELD1 (cysteine rich with EGF like domains 1)
- CRIM1 (cysteine rich transmembrane BMP regulator 1)
- DAG1 (dystroglycan 1)
- DLG1 (discs large MAGUK scaffold protein 1)
- EDIL3 (EGF like repeats and discoidin domains 3)
- EFEMP2
- ENTPD2 (ectonucleoside triphosphate diphosphohydrolase 2)
- GAS6 (growth arrest specific 6)
- HSPG2 (heparan sulfate proteoglycan 2)
- IGFBP6 (insulin like growth factor binding protein 6)
- IGFBP7 (insulin like growth factor binding protein 7)
- IGFBPL1 (insulin like growth factor binding protein like 1)
- IMPG1
- IMPG2
- ITGA6 (integrin subunit alpha 6)
- LAD1 (ladinin 1)
- LAMA2 (laminin subunit alpha 2)
- LAMA3 (laminin subunit alpha 3)
- LAMA4 (laminin subunit alpha 4)
- LAMA5 (laminin subunit alpha 5)
- LAMB2 (laminin subunit beta 2)
- LAMB3 (laminin subunit beta 3)
- LAMB4 (laminin subunit beta 4)
- LAMC1 (laminin subunit gamma 1)
- LAMC2 (laminin subunit gamma 2)
- LAMC3 (laminin subunit gamma 3)
- LGI1 (leucine rich glioma inactivated 1)
- LGI2 (leucine rich repeat LGI family member 2)
- LGI3 (leucine rich repeat LGI family member 3)
- LGI4 (leucine rich repeat LGI family member 4)
- MEGF11 (multiple EGF like domains 11)
- MEGF9 (multiple EGF like domains 9)
- MFAP1 (microfibril associated protein 1)
- NCAN (neurocan)
- NELL1 (neural EGFL like 1)
- NTN1 (netrin 1)
- NTN5 (netrin 5)
- NTNG1 (netrin G1)
- NTNG2 (netrin G2)
- OIT3 (oncoprotein induced transcript 3)
- OVGP1 (oviductal glycoprotein 1)
- P3H2 (prolyl 3-hydroxylase 2)
- PAPLN (papilin, proteoglycan like sulfated glycoprotein)
- PCOLCE (procollagen C-endopeptidase enhancer)
- PCOLCE2 (procollagen C-endopeptidase enhancer 2)
- PXDNL (peroxidasin like)
- RBP3 (retinol binding protein 3)
- RSPO1 (R-spondin 1)
- RSPO2 (R-spondin 2)
- RSPO3 (R-spondin 3)
- RSPO4 (R-spondin 4)
- SERINC2 (serine incorporator 2)
- SLIT1 (slit guidance ligand 1)
- SLIT2 (slit guidance ligand 2)
- SLIT3 (slit guidance ligand 3)
- SMOC1 (SPARC related modular calcium binding 1)
- SRPX (sushi repeat containing protein X-linked)
- SVEP1 (sushi, von Willebrand factor type A, EGF and pentraxin domain containing 1)
- TINAG (tubulointerstitial nephritis antigen)
- TINAGL1 (tubulointerstitial nephritis antigen like 1)
- TSKU (tsukushi, small leucine rich proteoglycan)
- TSPEAR (thrombospondin type laminin G domain and EAR repeats)
- USH2A (usherin)
- VWA1 (von Willebrand factor A domain containing 1)
- VWA2 (von Willebrand factor A domain containing 2)
- VWA5A (von Willebrand factor A domain containing 5A)
- VWA7 (von Willebrand factor A domain containing 7)
- VWCE (von Willebrand factor C and EGF domains)
- ZP4 (zona pellucida glycoprotein 4)

GO term: extracellular matrix
A structure lying external to one or more cells, which provides structural support, biochemical or biomechanical cues for cells or tissues.
Identifier: GO:0031012
Synonyms: proteinaceous extracellular matrix
Parent terms: is a external encapsulating structure
Child terms with annotated genes: basement membrane (98); interstitial matrix (160); network-forming collagen trimer (8); specialized extracellular matrix (19); basement membrane/interstitial matrix interface (6)
